# response to insecticide (GO:0017085)

Organism: Drosophila melanogaster
Source: FlyEnrichr library GO Biological Process 2018
Set type: genes annotated to a Gene Ontology biological process

Genes (21):
- Cyp12d1-d (Cytochrome P450 12d1 distal)
- Cyp6t3 (Cytochrome P450 6t3)
- Cyp6w1 (Cytochrome P450 6w1)
- Cyp6g1 (Cytochrome P450 6g1)
- nAChRalpha1 (nicotinic Acetylcholine Receptor alpha1)
- Mdr65 (Multi drug resistance 65)
- nAChRalpha6 (nicotinic Acetylcholine Receptor alpha6)
- nAChRbeta2 (nicotinic Acetylcholine Receptor beta2)
- Cyp6a2 (Cytochrome P450 6a2)
- Mdr49 (Multi drug resistance 49)
- Gr8a (Gustatory receptor 8a)
- Cyp12d1-p (Cytochrome P450 12d1 proximal)
- Cyp6v1 (Cytochrome P450 6v1)
- LRR (Leucine-rich repeat)
- Cyp6a8 (Cytochrome P450 6a8)
- Cyp6t1 (Cytochrome P450 6t1)
- Gr66a (Gustatory receptor 66a)
- mtt (mangetout)
- Cyp6g2 (Cytochrome P450 6g2)
- Mdr50 (Multi drug resistance 50)
- Cyp12a4 (Cytochrome P450 12a4)
